# dentin dysplasia type IC

Organism: Danio rerio
Source: Alliance of Genome Resources disease annotations
Evidence codes: IEA electronic annotation

A dentin dysplasia characterized by tooth crowns that are normal in morphology, form, and color and roots that are short, blunt, and malformed, resulting in severe tooth hypermobility starting in late childhood followed by spontaneous tooth loss around 20 years of age, that has material basis in heterozygous mutation in the SSUH2 gene on chromosome 3p25.

Associated genes (5):
- ssuh2.3 (ssu-2 homolog, tandem duplicate 3): implicated via orthology, IEA based on SSUH2 (Hsa)
- ssuh2rs1 (ssu-2 homolog, related sequence 1): implicated via orthology, IEA based on SSUH2 (Hsa)
- ssuh2.4 (ssu-2 homolog, tandem duplicate 4): implicated via orthology, IEA based on SSUH2 (Hsa)
- ssuh2.1 (ssu-2 homolog, tandem duplicate 1): implicated via orthology, IEA based on SSUH2 (Hsa)
- ssuh2.2 (ssu-2 homolog, tandem duplicate 2): implicated via orthology, IEA based on SSUH2 (Hsa)

Identifier: DOID:0070706
Synonyms: DENTIN DYSPLASIA, TYPE IC
Parent terms: is a autosomal dominant disease; is a dentin dysplasia
